Kv4.3-KChIP1 channel complex
Rattus norvegicus, Gene Ontology annotations

A voltage-gated potassium channel complex that contains the Kv channel interacting protein KChIP1 associated with the channel via interaction with the Kv alpha subunit 4.3.

Identifier: GO:0071196
Parent terms: is a voltage-gated potassium channel complex
Aspect: cellular component
Evidence codes: ISO sequence orthology

Genes annotated directly (2):
- Kcnd3 (potassium voltage-gated channel subfamily D member 3): part of, ISO
- Kcnip1 (potassium voltage-gated channel interacting protein 1): part of, ISO
